TUBB8
Homo sapiens, Enrichr library BioPlex 2017

Set type: proteins that physically interact with the named protein or belong to its complex
Resource: http://bioplex.hms.harvard.edu/

Genes (62):
- ZNG1A (Zn regulated GTPase metalloprotein activator 1A)
- VASN (vasorin)
- PRKAG1 (protein kinase AMP-activated non-catalytic subunit gamma 1)
- GLMP (glycosylated lysosomal membrane protein)
- P2RX2 (purinergic receptor P2X 2)
- RPS27 (ribosomal protein S27)
- IL12RB1 (interleukin 12 receptor subunit beta 1)
- IQCF1 (IQ motif containing F1)
- CCAR2 (cell cycle and apoptosis regulator 2)
- NAAA (N-acylethanolamine acid amidase)
- CD70 (CD70 molecule)
- CDC16 (cell division cycle 16)
- TOR1AIP2 (torsin 1A interacting protein 2)
- TTC5 (tetratricopeptide repeat domain 5)
- ICAM1 (intercellular adhesion molecule 1)
- TUBB (tubulin beta class I)
- HCFC2 (host cell factor C2)
- LRIG1 (leucine rich repeats and immunoglobulin like domains 1)
- FCGR3B (Fc gamma receptor IIIb)
- LGALS7 (galectin 7)
- ERBB3 (erb-b2 receptor tyrosine kinase 3)
- PROZ (protein Z, vitamin K dependent plasma glycoprotein)
- GDF9 (growth differentiation factor 9)
- ZPBP2 (zona pellucida binding protein 2)
- CDH13 (cadherin 13)
- LRRTM1 (leucine rich repeat transmembrane neuronal 1)
- IL1R1 (interleukin 1 receptor type 1)
- SIRT6 (sirtuin 6)
- PVRIG (PVR related immunoglobulin domain containing)
- ISLR (immunoglobulin superfamily containing leucine rich repeat)
- TSPYL6 (TSPY like 6)
- TMEM25 (transmembrane protein 25)
- LYPD1 (LY6/PLAUR domain containing 1)
- EEF1D (eukaryotic translation elongation factor 1 delta)
- TCTN1 (tectonic family member 1)
- LPAR4 (lysophosphatidic acid receptor 4)
- ATP1B3 (ATPase Na+/K+ transporting subunit beta 3)
- FAM174A (family with sequence similarity 174 member A)
- FMO5 (flavin containing dimethylaniline monoxygenase 5)
- THBS3 (thrombospondin 3)
- TUBB2B (tubulin beta 2B class IIb)
- ARSG (arylsulfatase G)
- DNAJB11 (DnaJ heat shock protein family (Hsp40) member B11)
- WNT7A (Wnt family member 7A)
- AVIL (advillin)
- STK16 (serine/threonine kinase 16)
- CHRM3 (cholinergic receptor muscarinic 3)
- GATD1 (glutamine amidotransferase class 1 domain containing 1)
- TAF5L (TATA-box binding protein associated factor 5 like)
- TKTL1 (transketolase like 1)
- TBL1Y (transducin beta like 1 Y-linked)
- CELA3A (chymotrypsin like elastase 3A)
- KLK5 (kallikrein related peptidase 5)
- CD79A (CD79a molecule)
- LRP1 (LDL receptor related protein 1)
- SLC9D1 (solute carrier family 9 member D1)
- ANTXR1 (ANTXR cell adhesion molecule 1)
- TPSB2 (tryptase beta 2)
- CDK13 (cyclin dependent kinase 13)
- EFNB3 (ephrin B3)
- PODN (podocan)
- XCL1 (X-C motif chemokine ligand 1)
